Set: retinal vascular disease
Species: Homo sapiens
Database: Harmonizome dataset GWASdb SNP-Disease Associations
Link: http://jjwanglab.org/gwasdb/gwasdb2/gwasdb2/go_trait/DOID:2462
Set type: disease
Association: gene-disease associations by manual GWAS curation
Measurement: genetic association by data aggregation from genome-wide association and other genetic association studies

Genes (102):
RASIP1, MIR9-2HG, ATXN2, SRSF2, KIAA0825, FLT1, HS6ST3, MFSD11, ARHGAP22, LOC339529, MYSM1, UCHL3, PLXDC2, TBC1D4, LMO7, RBFOX1, VEPH1, INSR, SGF29, NUPR1, LOC100506023, OSCP1, COMMD6, TVP23B, ZNRF1,
CREB5, PCSK2, MALRD1, SULT1A2, AKAP11, SPAG16, CACNA1C, KRT74, USP5, GNB3, LINC00477, LHFPL6, TPI1, HDAC4, LRRC23, DPP10, SVIL, TSNARE1, FRMD4B, PDE4B, NEDD4L, CACNA2D1, PACRG, NPSR1, PTPRT,
DNAI3, CEP135, GRM7, COL5A1, PIK3R5, RETREG1, PSORS1C2, CNTN1, SLC9A9, PBX1, CAMK4, SERPINF2, FMN1, SNTG1, SLIT3, RPTOR, VWA8, EGFR, INPP4B, EPHB1, ZNF622, NOD1, SGSM2, PCDH9, ASIC2,
ZBTB41, LTBP1, PHLPP1, CAMK1D, GDNF, KLHL29, FAM204A, NID1, COL19A1, JAKMIP1, ERC2, LOC349160, ALMS1, SULF1, NCKAP5, EDIL3, ADGRL3, ENOX1, IL12RB2, CNTN5, CDH13, OTOGL, NPAS3, VPS4B, AAK1,
NRG3, CCDC102B
